Organism: Bacillus subtilis 168
Source: iModulonDB, dataset nicolas
Method: independent component analysis of an RNA expression compendium
Expression variance explained: 1.43%

Member genes:
- pbuG (BSU_06370): hypoxanthin/ guanine permease [Function unknown]
- BSU_misc_RNA_10 (BSU__misc_RNA_10)
- S231 (new_698472_698611): intergenic region
- purE (BSU_06420): phosphoribosylaminoimidazole carboxylase (ATP-dependent) [Nucleotide transport and metabolism]
- purK (BSU_06430): phosphoribosylaminoimidazole carboxylase (ATP-dependent) [Nucleotide transport and metabolism]
- purB (BSU_06440): adenylsuccinate lyase [Nucleotide transport and metabolism]
- purC (BSU_06450): phosphoribosylaminoimidazole succinocarboxamide synthase [Nucleotide transport and metabolism]
- purS (BSU_06460): phosphoribosylformylglycinamidine synthase [Nucleotide transport and metabolism]
- purQ (BSU_06470): phosphoribosylformylglycinamidine synthase [Nucleotide transport and metabolism]
- purL (BSU_06480): phosphoribosylformylglycinamidine synthase [Nucleotide transport and metabolism]
- purF (BSU_06490): glutamine phosphoribosyldiphosphate amidotransferase [Nucleotide transport and metabolism]
- S232 (new_706872_706972): intergenic region
- purM (BSU_06500): phosphoribosylaminoimidazole synthetase [Nucleotide transport and metabolism]
- purN (BSU_06510): phosphoribosylglycinamide formyltransferase [Nucleotide transport and metabolism]
- purH (BSU_06520): phosphoribosylaminoimidazole carboxamide formyltransferaseand inosine-monophosphate cyclohydrolase [Nucleotide transport and metabolism]
- purD (BSU_06530): phosphoribosylglycinamide synthetase [Nucleotide transport and metabolism]
- pbuX (BSU_22060): xanthine permease [Nucleotide transport and metabolism]
- xpt (BSU_22070): xanthine phosphoribosyltransferase [Nucleotide transport and metabolism]
- guaC (BSU_32130): GMP reductase [Nucleotide transport and metabolism]
- purA (BSU_40420): adenylosuccinate synthetase [Nucleotide transport and metabolism]

iModulon: PurR – Purines iModulon
Regulator: PurR
Function: Synthesis of purine, xanthine and guanine uptake and conversion into purines
Category: Other Organics
Overlap with the known regulon: precision 100%, recall 67%
